Term: galactosialidosis
Species: Homo sapiens
Database: DISEASES (Jensen lab), knowledge channel; confidence from 1 to 5
Description: A lysosomal storage disease that is characterized by combined deficiency of beta-galactosidase and neuraminidase that has material basis in homozygous or compound heterozygous mutation in the CTSA gene on chromosome 20q13.
Identifier: DOID:0080540
Synonyms: cathepsin A deficiency; COMBINED DEFICIENCY OF SIALIDASE AND BETA GALACTOSIDASE; deficiency of cathepsin A; Goldberg syndrome; GSL; Lysosomal Protective Protein Deficiency
Parent terms: is a lysosomal storage disease

Genes annotated directly (1):
- CTSA (cathepsin A): confidence 5, MedlinePlus
